Organism: Homo sapiens
Source: Gene Ontology annotations
Aspect: biological process
Evidence codes: IEA electronic annotation; ISS sequence or structural similarity

Genes annotated directly (3):
- ERCC1 (ERCC excision repair 1, endonuclease non-catalytic subunit): involved in, ISS (happens during cell cycle); IEA
- SLX1A (structure-specific endonuclease subunit SLX1A): involved in, ISS (happens during cell cycle)
- SLX4 (SLX4 structure-specific endonuclease subunit): involved in, ISS (happens during cell cycle); IEA

GO term: positive regulation of t-circle formation
Any process that activates or increases the frequency, rate or extent of t-circle formation.
Identifier: GO:1904431
Synonyms: positive regulation of telomeric circle formation; up regulation of t-circle formation; up regulation of telomeric circle formation; up-regulation of t-circle formation; up-regulation of telomeric circle formation; upregulation of t-circle formation
Parent terms: is a positive regulation of telomere maintenance; is a positive regulation of cellular component biogenesis; is a regulation of t-circle formation
Regulates: positively regulates t-circle formation
